GO term: prostaglandin E receptor activity
Species: Gallus gallus
Database: Gene Ontology annotations
Description: Combining with prostaglandin E (PGE(2)) to initiate a change in cell activity.
Identifier: GO:0004957
Synonyms: PGE(2) receptor activity
Parent terms: is a prostaglandin receptor activity
Aspect: molecular function
Evidence codes: IBA biological aspect of ancestor; IEA electronic annotation

Genes annotated directly (3):
- PTGER2 (prostaglandin E receptor 2): enables, IBA; IEA
- PTGER3 (prostaglandin E receptor 3): enables, IEA
- PTGER4 (prostaglandin E receptor 4): enables, IEA
